# blue module, dataset: 2q3b4

Organism: Homo sapiens
Source: Enrichr library Enrichr Users Contributed Lists 2020
Set type: gene lists contributed by users
Resource: https://maayanlab.cloud/Enrichr

Genes (572):
AASDHPPT, ABCF1, ABLIM2, ACAT2, ACOT7, ACP1, ACSL4, ACTL6B, ACTN2, ACTR10, ACTR2, ACTR3B, ADAM22, ADAM23, ADARB1, ADCY1, AGK, AK6, AKAP11, AKT3, AMPH, ANKRD46, ANXA6, AP1S2, AP3B2,
AP3M2, APOO, ARFGEF1, ARFGEF3, ARHGAP26, ARHGEF7, ARHGEF9, ARL1, ARL4C, ARL6, ARPP21, ASAH2, ASNS, ASPHD2, ATP1A1, ATP2A2, ATP2B2, ATP6AP1, ATP6AP2, ATP6V1C1, ATP6V1D, ATP8A2, ATRNL1, ATXN1, ATXN10,
ATXN7L3B, AZIN1, AZIN2, B3GALNT1, B4GALT6, BCAP29, BLOC1S6, BRK1, BRMS1L, BRWD1, BTBD10, BTF3L4, BTRC, BZW2, C1D, C1QTNF4, C2CD2L, C5, CA10, CABYR, CACNA2D3, CACNB2, CACNB4, CACYBP, CADPS,
CALB1, CAMK1G, CAMK4, CAMKK1, CAMKK2, CAMKV, CAMSAP1, CAND1, CAPZA2, CARHSP1, CBLN2, CBLN4, CCDC136, CCDC34, CCNA1, CCNC, CCND2, CCNDBP1, CCSAP, CCSER2, CCT4, CD200, CDC40, CDC42, CDC42SE2,
CDH12, CDH13, CDH18, CDK5, CDS1, CERS6, CHGB, CHIC1, CHL1, CHMP5, CHRM3, CIAPIN1, CISD1, CITED2, CLASP2, CLCN4, CMAS, CNTNAP2, COG5, COPS3, COPS4, COPS7A, COPS8, COX5A, CREG2,
CSNK2A1, CSNK2A3, CSRNP2, CTPS1, CUX2, CYCS, DAPK1, DCAF6, DCLK1, DCTN3, DDX1, DDX10, DGKB, DHX36, DLAT, DLD, DLG3, DMXL2, DNAJA2, DNAJA4, DNAJC18, DNAJC27, DOCK3, DPP10, DPP6,
DYNC1I1, DYNC1LI1, DYNLL2, DZIP3, EEF1E1, EGR3, EID1, EID2, EIF1B, EIF2B3, EIF4E, EIF4E3, ENSA, ENTPD3, EPB41L3, EPHA4, EPS15, ERLEC1, EXOC6, FAHD1, FAM131A, FAM174A, FAM20B, FAM3C, FAR2,
FAXC, FBXL2, FBXO34, FBXW11, FEN1, FGF12, FGF14, FGF9, FGR, FHL2, FIBP, FITM2, FOXK2, FRMPD4, FRRS1L, G3BP2, GABARAPL1, GABARAPL3, GABRA1, GABRA5, GABRB2, GABRB3, GABRD, GABRG2, GAD1,
GDA, GDAP1, GDPD1, GGCT, GGH, GLRB, GLS, GLT1D1, GNAL, GNG3, GOPC, GOT2, GPHN, GPR137C, GPR158, GPR22, GRIA4, GRIN2A, GSK3B, HCN1, HENMT1, HEY2, HIF3A, HIVEP2, HLF,
HMGCLL1, HMGCS1, HMOX2, HNRNPA0, HOPX, HPCAL4, HPRT1, HS6ST3, HSPA12A, HTR2A, IDH3A, IKZF2, INPP4A, IPO5, IREB2, IRGQ, ISCA1, ITFG1, ITGB1BP1, ITPR1, JAZF1, KCND2, KCNIP4, KCNJ3, KCNJ9,
KCNK1, KCNQ5, KIAA1549L, KIF3A, KIF3B, KIF3C, KIFAP3, KLC1, KLHDC3, KRAS, LANCL1, LANCL2, LARGE1, LDB2, LGALSL, LIAS, LINC01089, LMBR1, LMO4, LNX1, LRRC7, LRRC8B, LZTFL1, MAD2L1BP, MAL2,
MAP2K1, MAP2K4, MAPK10, MAPK9, MAPKAPK3, MAPRE2, MARK1, MAT2B, MB21D2, MCOLN1, MCTS1, MDH2, MEAF6, METAP1, MFSD6, MICAL2, MOB4, MORN4, MPC2, MRAP2, MRPL30, MRPL33, MRPL45, MRPS18C, MRPS23,
MRPS30, MTMR11, MYT1L, NAPA, NAPG, NBEA, NCALD, NDFIP2, NDRG3, NDUFA5, NDUFAF4, NDUFC2, NDUFC2-KCTD14, NECAB1, NECAP1, NEDD4L, NEDD8, NEGR1, NELL1, NETO1, NETO2, NGEF, NICN1, NKIRAS1, NLK,
NMNAT2, NOL4, NPTX1, NRIP3, NRXN1, NRXN3, NSG1, NUDT10, NUDT11, NUDT21, NUS1, NXPH1, OCIAD1, OCIAD2, OCRL, OLA1, OLFM3, OPA1, OPCML, OPTN, OXCT1, OXR1, PAFAH1B1, PAIP2, PAK1,
PAK4, PANX1, PARG, PCDH8, PCMT1, PDE1A, PDHB, PDK3, PDS5B, PEX11B, PGK1, PGM2L1, PGRMC2, PHKA2, PHYKPL, PI4KA, PID1, PIN1, PIP5K1B, PITPNA, PITPNB, PLCB1, PLCL2, PLD3, PLEKHB2,
PLK2, PLPPR4, PLPPR5, POLB, POLE3, POLR2K, POLR3F, POLR3K, PPFIA2, PPID, PPM1E, PPM1H, PPP1R14C, PPP1R2, PPP1R2B, PPP1R2P1, PPP2R5E, PPP3CB, PPP4R4, PRKCB, PRKCI, PRMT8, PRPS1, PRPS2, PRSS53,
PSMD7, PTP4A1, PTPN3, PTPN4, PTPN5, PTPRN, PTPRN2, PTPRR, PTRH2, R3HDM1, RAB1A, RAB27B, RAB2A, RAB33A, RAB3C, RAB3GAP2, RAB6B, RALB, RAN, RANBP2, RANGAP1, RAP1GDS1, RAP2A, RASGRF2, RBFOX1,
RBP4, RCN2, REEP1, REPS2, RFTN1, RGS7, RHBDD1, RHEB, RIT2, RNF14, RNF19B, RNFT2, RPP40, RSL24D1, SAE1, SAMD12, SC5D, SCAMP1, SCG2, SCN2A, SCN2B, SCN3B, SEC23A, SEC61A2, SEH1L,
SEMA4F, SERINC3, SGTB, SH2D5, SIAE, SIAH2, SLC25A14, SLC25A27, SLC25A4, SLC25A40, SLC25A46, SLC2A13, SLC30A9, SLC35B4, SLC39A10, SLC41A3, SLC4A1AP, SLC60A1, SLC8A1, SLC9A7, SLF1, SLITRK5, SMARCA2, SMIM10L1, SMIM12,
SMIM8, SNAP91, SNCA, SNTB1, SNX10, SOX13, SRD5A1, SSTR1, SSX2IP, ST6GALNAC5, STAM, STAMBPL1, STK38, STMN1, STRAP, STX6, SUB1, SUCLA2, SULT4A1, SUMO1, SUPT16H, SUSD4, SV2B, SVOP, SYN2,
SYNGR1, SYNGR3, SYNJ1, SYT13, SYT4, SZRD1, TADA1, TBC1D2B, TBC1D9, TCEAL1, TCEAL7, TCF7L1, THOC7, THY1, TIMM17A, TM6SF1, TMEM126A, TMEM132D, TMEM135, TMEM14A, TMEM178B, TMEM181, TMEM216, TMEM35A, TMEM38A,
TMEM39A, TMOD2, TNFAIP1, TOLLIP, TOMM70, TPD52, TPGS2, TRAPPC6B, TRIM14, TRIM23, TRIOBP, TRUB1, TSPAN5, TSPYL5, TTC9, TTL, TUBA3C, TUBA3D, TUSC3, TXNDC9, UBA5, UBE2B, UBE2E3, UBE2N, UBE2NL,
UBE2V2, UBE2Z, UBQLN1, UCHL5, UGCG, UGP2, UQCRC2, USP10, VDAC1, VDAC3, VPS35, VPS36, VPS50, VSTM2A, VTA1, XPO7, ZFAND1, ZMAT4, ZNF25, ZNF385B, ZNF407, ZYG11B
